Gene set: HPV E6 and E7 Induced Block of Apoptosis in Keratinocytes
Species: Homo sapiens
Database: Enrichr library Elsevier Pathway Collection
Set type: genes taking part in a curated pathway
Resource: http://www.transgene.ru/disease-pathways/

Genes (22):
- BAX (BCL2 associated X, apoptosis regulator)
- CDK2 (cyclin dependent kinase 2)
- CDKN1A (cyclin dependent kinase inhibitor 1A)
- CDKN1B (cyclin dependent kinase inhibitor 1B)
- CUL2 (cullin 2)
- DEK (DEK proto-oncogene)
- E2F4 (E2F transcription factor 4)
- HPV16-E6
- HPV16-E7
- MYBL2 (MYB proto-oncogene like 2)
- MYC (MYC proto-oncogene, bHLH transcription factor)
- NFX1 (nuclear transcription factor, X-box binding 1)
- RB1 (RB transcriptional corepressor 1)
- RBL2 (RB transcriptional corepressor like 2)
- SAP25 (Sin3A associated protein 25)
- SAP30 (Sin3A associated protein 30)
- SP1 (Sp1 transcription factor)
- TERT (telomerase reverse transcriptase)
- TP53 (tumor protein p53)
- UBE3A (ubiquitin protein ligase E3A)
- USF1 (upstream transcription factor 1)
- USF2 (upstream transcription factor 2, c-fos interacting)
